ARPC5
Homo sapiens, miEAA, NPInter mature

microRNAs (96):
hsa-miR-518a-3p hsa-miR-3153 hsa-miR-876-5p hsa-miR-214-3p hsa-miR-223-3p hsa-miR-664a-3p hsa-miR-224-3p hsa-miR-589-3p hsa-miR-761 hsa-miR-3159 hsa-miR-141-3p hsa-miR-744-3p hsa-miR-323b-3p hsa-miR-601 hsa-miR-216b-5p hsa-miR-520d-3p hsa-miR-21-3p hsa-miR-3173-3p hsa-miR-548p hsa-miR-106a-3p hsa-miR-634 hsa-miR-19a-3p hsa-miR-3120-3p hsa-miR-379-3p hsa-miR-320c
hsa-miR-650 hsa-miR-500b-5p hsa-miR-1323 hsa-miR-129-2-3p hsa-miR-548f-3p hsa-miR-545-3p hsa-miR-570-3p hsa-miR-369-3p hsa-miR-3065-3p hsa-miR-206 hsa-miR-548o-3p hsa-miR-524-3p hsa-miR-380-3p hsa-miR-374b-3p hsa-miR-548e-3p hsa-miR-1269a hsa-miR-641 hsa-miR-4256 hsa-miR-507 hsa-miR-1257 hsa-miR-494-3p hsa-miR-362-5p hsa-miR-450b-3p hsa-miR-19b-1-5p hsa-miR-502-3p
hsa-miR-5195-3p hsa-miR-200a-3p hsa-miR-7-1-3p hsa-miR-361-3p hsa-miR-1-3p hsa-miR-655-3p hsa-miR-501-3p hsa-miR-16-1-3p hsa-miR-320b hsa-miR-548a-3p hsa-miR-1827 hsa-miR-196a-3p hsa-miR-302a-3p hsa-miR-133a-3p hsa-miR-557 hsa-miR-340-5p hsa-miR-202-3p hsa-miR-625-3p hsa-miR-7-2-3p hsa-miR-133b hsa-miR-198 hsa-miR-19b-2-5p hsa-miR-544a hsa-miR-411-3p hsa-miR-4328
hsa-miR-4261 hsa-miR-495-3p hsa-miR-486-3p hsa-miR-126-3p hsa-miR-331-3p hsa-miR-548d-3p hsa-miR-145-3p hsa-miR-4276 hsa-miR-527 hsa-miR-885-3p hsa-miR-320d hsa-miR-613 hsa-miR-3167 hsa-miR-590-3p hsa-miR-522-3p hsa-miR-140-3p hsa-miR-1283 hsa-miR-657 hsa-miR-320a-3p hsa-miR-3130-3p hsa-miR-564
